Organism: Homo sapiens
Source: Harmonizome dataset PFOCR Pathway Figure Associations 2024
Set type: pathway
Association: protein-pathway associations extracted from figures in published literature
Measurement: association by literature curation

Genes (11):
C6 C3 CD59 CR1 CR2 C2 C4B MASP1 C7 MASP2 C1S

Gene set: PMC3091670__F3
Complement pathway (Pathway Figure Optical Character Recognition, )
Study: PMC3091670
Link: https://pfocr.wikipathways.org/figures/PMC3091670__F3.html
